Organism: Homo sapiens
Source: Harmonizome dataset GO Biological Process Annotations 2015
Set type: biological process

Genes (85):
ABCB11, AOC1, ASIC1, ASIC2, ASIC3, ASIC4, ASIC5, ATP12A, ATP1A1, ATP1A2, ATP1A3, ATP1A4, ATP1B1, ATP1B2, ATP1B3, ATP4A, FXYD2, HCN1, HCN2, HCN3, HCN4, NALCN, PKD2, PKD2L1, SCN10A,
SCN11A, SCN1A, SCN1B, SCN2A, SCN2B, SCN3A, SCN3B, SCN4A, SCN4B, SCN5A, SCN7A, SCN8A, SCN9A, SCNN1A, SCNN1B, SCNN1D, SCNN1G, SHROOM2, SLC12A3, SLC13A1, SLC13A4, SLC17A2, SLC17A3, SLC17A4, SLC17A7,
SLC20A1, SLC20A2, SLC23A1, SLC24A1, SLC24A2, SLC24A3, SLC24A4, SLC24A5, SLC34A2, SLC34A3, SLC3A2, SLC4A10, SLC4A11, SLC4A4, SLC4A5, SLC4A7, SLC4A8, SLC4A9, SLC5A5, SLC8A1, SLC8A2, SLC8A3, SLC8B1, SLC9A1, SLC9A2,
SLC9A3, SLC9A4, SLC9A5, SLC9A6, SLC9A7, SLC9A8, SLC9A9, TRAPPC10, TRPM2, TRPM5

Gene set: sodium ion transmembrane transport
A process in which a sodium ion is transported from one side of a membrane to the other by means of some agent such as a transporter or pore. (Gene Ontology, GO_0035725)
Link: http://amigo.geneontology.org/amigo/term/GO:0035725
